GO term: positive regulation of mitotic cell cycle
Species: Gallus gallus
Database: Gene Ontology annotations
Description: Any process that activates or increases the rate or extent of progression through the mitotic cell cycle.
Identifier: GO:0045931
Synonyms: positive regulation of mitotic cell cycle progression; positive regulation of progression through mitotic cell cycle; up regulation of progression through mitotic cell cycle; up-regulation of progression through mitotic cell cycle; upregulation of progression through mitotic cell cycle
Parent terms: is a regulation of mitotic cell cycle; is a positive regulation of cell cycle
Regulates: positively regulates mitotic cell cycle
Child terms with annotated genes: positive regulation of mitotic cell cycle, embryonic (1); positive regulation of mitotic cell cycle phase transition (43)
Aspect: biological process
Evidence codes: IBA biological aspect of ancestor; IEA electronic annotation; ISS sequence or structural similarity

Genes annotated directly (4):
- CCDC57 (coiled-coil domain containing 57): involved in, IBA
- DUSP3 (dual specificity phosphatase 3): involved in, IBA
- HSF1 (heat shock transcription factor 1): involved in, IEA; ISS
- MDM2 (MDM2 proto-oncogene): involved in, IBA; IEA

Genes annotated directly: involved in, IEA (11):
LGMN NKX3-1 RPS6KB1 USP2 MEIS2 TTL FOXA1 PRKCA SMOC2 USP22 ASNS

Further genes annotated to more specific terms (44):
- ADAM17 (ADAM metallopeptidase domain 17)
- ADAMTS1 (ADAM metallopeptidase with thrombospondin type 1 motif 1)
- ANAPC5 (anaphase promoting complex subunit 5)
- ANAPC7 (anaphase promoting complex subunit 7)
- ANKRD17 (ankyrin repeat domain 17)
- CCND1 (cyclin D1)
- CCND2 (cyclin D2)
- CCND3 (cyclin D3)
- CCNE1 (cyclin E1)
- CDC16 (cell division cycle 16)
- CDC23 (cell division cycle 23)
- CDC25A (cell division cycle 25A)
- CENPJ (centromere protein J)
- CPSF3 (cleavage and polyadenylation specific factor 3)
- CUL3 (cullin 3)
- DTL (denticleless E3 ubiquitin protein ligase homolog)
- EIF4G1 (eukaryotic translation initiation factor 4 gamma 1)
- FBXO5 (F-box protein 5)
- FGF10 (fibroblast growth factor 10)
- HES1 (hes family bHLH transcription factor 1)
- KLHL18 (kelch like family member 18)
- KMT2E (lysine methyltransferase 2E)
- LSM10 (LSM10, U7 small nuclear RNA associated)
- LSM11 (LSM11, U7 small nuclear RNA associated)
- MAD2L1BP (MAD2L1 binding protein)
- MTBP (MDM2 binding protein)
- NSMCE2 (NSE2/MMS21 homolog, SMC5-SMC6 complex SUMO ligase)
- PLCB1 (phospholipase C beta 1)
- PLK1 (polo like kinase 1)
- RAB11A (RAB11A, member RAS oncogene family)
- RAD51B (RAD51 paralog B)
- RB1 (RB transcriptional corepressor 1)
- RCC2 (regulator of chromosome condensation 2)
- RDX (radixin)
- RGCC (regulator of cell cycle)
- RPTOR (regulatory associated protein of MTOR complex 1)
- RRM1 (ribonucleotide reductase catalytic subunit M1)
- RRM2 (ribonucleotide reductase regulatory subunit M2)
- RRM2B (ribonucleotide reductase regulatory TP53 inducible subunit M2B)
- SASS6 (SAS-6 centriolar assembly protein)
- SKA3 (spindle and kinetochore associated complex subunit 3)
- STIL (SCL/TAL1 interrupting locus)
- STOX1 (storkhead box 1)
- VPS4B (vacuolar protein sorting 4 homolog B)
